Organism: Danio rerio
Source: Gene Ontology annotations
Aspect: biological process
Evidence codes: IBA biological aspect of ancestor; ISS sequence or structural similarity

Genes annotated directly (3):
- apela (apelin receptor early endogenous ligand): involved in, ISS
- myh7 (myosin heavy chain 7): involved in, IBA
- myh7l (myosin heavy chain 7-like): involved in, IBA

GO term: adult heart development
The process whose specific outcome is the progression of the adult heart over time, from its formation to the mature structure.
Identifier: GO:0007512
Parent terms: is a heart development
